Organism: Homo sapiens
Source: ChEA3 tissue library, muscle
Content: genes co-expressed with the factor in samples of this tissue

Co-expressed genes (299):
DSC2, SP6, SALL4, HIC2, DSG2, BAMBI, ROBO2, UNC5C, WDR86, STRA6, IGF2BP1, VANGL2, NOL4L, LIN28B, LINGO1, MDFI, ARID3A, LPAR2, DNMT3B, FGFR3, SINHCAF, FGFR2, SALL2, B4GALNT4, TRIM71,
MSX2, FBN3, NINL, IGDCC3, CRB2, FREM1, PTPRD, KIF26A, MEX3A, CELSR3, CBX2, CPXM1, LAMC3, SEPTIN6, PABPC4L, FIGNL2, KDM5B, ELFN1, FAM163B, LINGO2, EFNA2, LIMD2, ARID3B, FOXP4, SMO,
CTTNBP2, AGPAT4, BIK, GLI3, KDR, TMEFF1, PLEKHA8, MDK, CTD-2105E13.6, PHF21B, EFNB1, GALNT8, CDC42BPG, ARL5B, BAIAP2L1, MACROH2A2, GATA3, MAP3K1, SELENOV, LRRC75B, MAML3, PARD6G, SPTBN2, ASXL3, KDM1A,
NSUN7, NYNRIN, PTPN13, TGIF2, CTPS2, COL6A4P2, IGLON5, LIX1, KCNMB4, PRTG, PLPPR3, SETD5, RP11-350D17.3, EBF4, SPIN4, TSPAN6, SOX4, ENTREP2, QPRT, SYNGAP1, RPS6KA1, TUBB2B, COL4A6, MGAT3, N4BP2,
MARCKSL1, KIF5C, MCHR1, CRHBP, ZNF711, GJB2, TDO2, STK26, NIPSNAP1, FGD1, GATA5, NUDT10, DSP, DUOXA1, SLC22A17, PTH1R, ZMYM3, TLX1, AFDN, LIN28A, ISL1, KLHDC8A, UGT3A2, SHC2, SSC4D,
ZNF391, PCYT1B, MCRIP2P1, ZCCHC3, PLEKHG4B, NID2, INPP5F, ZNF334, PHC1, TENM4, TMEM200B, EFS, CNTNAP2, MEIS3P2, GLCCI1, TSPAN11, SEPTIN3, KNDC1, COL17A1, E2F5, SMARCC1, BNIP3P9, RHOV, ZIC3, DSC3,
SNCAIP, NLGN4X, SLC36A4, VGLL4, ELAPOR2, SORD, TDRP, YWHAZ, USP11, KCNQ2, SALL1, ADGRL1, ZBTB34, SH3BP1, LEMD1, ARHGAP42, FOXA3, MTA3, EDARADD, PI4KAP2, SLC7A3, IGF2BP2, HMGA2, GULP1, CCDC33,
EFNA4, SULT4A1, PURG, TLE3, NME4, ZFP36L1, DIPK1B, GFRA3, CERS4, DCAF7, BCL9, BCL11A, APCDD1, KCNIP4, RCOR2, C20orf96, WASF1, GRHL3, SALL3, EPOR, FAM169A, PBX2, MSANTD3-TMEFF1, GPR20, RAB38,
ITM2C, RADIL, TSPAN18, MERTK, HAPLN4, TFAP2C, PCDHB15, CDH3, LRRTM1, USH1G, NLGN3, DLL3, SLCO2A1, HNRNPA1, GNAS, CBL, HAND1, SYCP2L, NUAK2, NHSL3, PLCG1, AFAP1L2, INAVA, CES5AP1, SLC39A2,
MMP28, NEK3, JPH3, PGGHG, PRMT2IP, SSBP3, TMEM92, RNF44, RP11-78F17.3, DLG3, SGPL1, TRIM24, SPINK5, BMP2, MPPED1, TRIM29, F11R, SPINT2, PGLYRP4, CFAP144, BAZ2A, TBX3, KDF1, URAD, NISCH,
COL26A1, CRISPLD1, CRABP2, CPSF1, IGSF3, MACROH2A1, CCNB1IP1, SULT1C4, RYBP, SERPINB9, SERINC5, TEAD2, CEP57, SLC27A3, ARID1A, LYPD3, AGBL5, RNASEH1P1, RAB25, ZNF467, NKD2, HSD17B14, GNG8, BMF, PTCH1,
CASK, HDAC2, GPX5, CTBP2, NECTIN4, PTK7, RP13-726E6.2, COL9A3, MLLT3, BEX4, CD24, ZNF697, HMGN1, BCORL1, ADNP2, KCTD12, BCRP3, ZNF74, EFHC2, TUB, SMARCA1, FAM89A, AC009133.22, NONO

Transcription factor: LEF1 (lymphoid enhancer binding factor 1)
